PMC10330983-ab-22-0432-Supplementary-Table-11.pdf-97-CDK19 CDK19
Homo sapiens, Enrichr library Rummagene kinases

Study: PMC10330983
Set type: gene sets mined from supplementary tables of open-access papers
Resource: https://rummagene.com/

Genes (10):
- CDK19 (cyclin dependent kinase 19)
- CDKAL1 (CDKAL1 threonylcarbamoyladenosine tRNA methylthiotransferase)
- CDKN1B (cyclin dependent kinase inhibitor 1B)
- CELF1 (CUGBP Elav-like family member 1)
- CEP112 (centrosomal protein 112)
- CEP128 (centrosomal protein 128)
- CEP350 (centrosomal protein 350)
- CEP63 (centrosomal protein 63)
- CEP89 (centrosomal protein 89)
- CEP95 (centrosomal protein 95)
